Organism: Xenopus tropicalis
Source: Alliance of Genome Resources disease annotations
Evidence codes: IEA electronic annotation

Associated genes (2):
- calm1 (calmodulin 1 (phosphorylase kinase, delta)): implicated via orthology, IEA based on CALM1 (Hsa)
- calm2 (calmodulin 2 (phosphorylase kinase, delta)): implicated via orthology, IEA based on CALM1 (Hsa)

Disease: long QT syndrome 14
A long QT syndrome that has material basis in dominant inheritance of mutation in the CALM1 gene on chromosome 14q32.11.
Identifier: DOID:0110655
Synonyms: LQT14
Parent terms: is a autosomal dominant disease; is a long QT syndrome
